# Doxercalciferol

Organism: Homo sapiens
Source: DSigDB
Evidence: text mining of abstracts

Genes named with it (2):
- PTH (parathyroid hormone): PMID 21652220, 20204178, 20056760, 21557735, 23960343, 23834479
- VDR (vitamin D receptor): PMID 20204178, 20204178, 21557735, 20962748, 21647319, 22017388
